microRNA: mmu-miR-876-5p
Species: Mus musculus
Database: DIANA-TarBase v9

Targets supported by HITS-CLIP (2):
Smarca4, Pim1
